Compounds and their targets, Probes & Drugs
Organism: Homo sapiens

PD136116: EGFR (covalent; biochemical pActivity 6.85)
PD136843: EGFR (covalent; biochemical pActivity 6.85)
PD139993: EGFR (covalent; biochemical pActivity 6.85); ERBB2 (biochemical pActivity 6.87)
PD140003: EGFR (covalent; biochemical pActivity 6.85); ERBB2 (biochemical pActivity 6.92)
PD137648: EGFR (covalent; biochemical pActivity 6.85); MKK7 (covalent; biochemical pActivity 6.38)
PD136810: EGFR (covalent; biochemical pActivity 6.85; cellular pActivity 6.48); IGF1R (biochemical pActivity 8.7); KCNH2 (biochemical pActivity 5.15)
PD139297: EGFR (covalent; biochemical pActivity 6.85; cellular pActivity 6.85)
PD135338: EGFR (covalent; biochemical pActivity 6.86; cellular pActivity 6.38)
PD136881: EGFR (covalent; biochemical pActivity 6.87)
PD136909: EGFR (covalent; biochemical pActivity 6.87)
PD135039: EGFR (covalent; biochemical pActivity 6.88); ERBB2 (covalent; biochemical pActivity 5.72)
PD137590: EGFR (covalent; biochemical pActivity 6.89)
PD137646: EGFR (covalent; biochemical pActivity 6.89)
PD139020: EGFR (covalent; biochemical pActivity 6.89); ERBB2 (biochemical pActivity 6.83); KCNH2 (covalent)
PD140009: EGFR (covalent; biochemical pActivity 6.89); ERBB2 (biochemical pActivity 6.96)
PD135725: EGFR (covalent; biochemical pActivity 6.89); ERBB2 (covalent; biochemical pActivity 7.12)
PD137478: EGFR (covalent; biochemical pActivity 6.89); MKK7 (covalent; biochemical pActivity 6.81)
PD135866: EGFR (covalent; biochemical pActivity 6.89; cellular pActivity 6.89); ERBB2 (covalent; biochemical pActivity 6.43)
PD137596: EGFR (covalent; biochemical pActivity 6.8; cellular pActivity 6.29)
PD135734: EGFR (covalent; biochemical pActivity 6.9); ERBB2 (covalent; biochemical pActivity 7.89)
PD134620: EGFR (covalent; biochemical pActivity 6.9); ITK (biochemical pActivity 4.28); MKK7 (covalent; biochemical pActivity 6.18)
PD138481: EGFR (covalent; biochemical pActivity 6.91; cellular pActivity 6.91)
PD137121: EGFR (covalent; biochemical pActivity 6.91; cellular pActivity 7.22); ERBB2 (covalent; biochemical pActivity 7.0; cellular pActivity 7.0); ERBB4 (covalent; biochemical pActivity 7.57; cellular pActivity 7.57)
PD136895: EGFR (covalent; biochemical pActivity 6.92)
PD138808: EGFR (covalent; biochemical pActivity 6.92; cellular pActivity 6.27)
PD135038: EGFR (covalent; biochemical pActivity 6.93; cellular pActivity 5.29); ERBB2 (covalent)
PD136916: EGFR (covalent; biochemical pActivity 6.94)
PD136749: EGFR (covalent; biochemical pActivity 6.95); ERBB2 (covalent; biochemical pActivity 7.74)
PD137589: EGFR (covalent; biochemical pActivity 6.95; cellular pActivity 6.95)
PD136856: EGFR (covalent; biochemical pActivity 6.96)
PD140011: EGFR (covalent; biochemical pActivity 6.96); ERBB2 (biochemical pActivity 7.27)
PD136032: EGFR (covalent; biochemical pActivity 6.96); ERBB2 (covalent; biochemical pActivity 7.09)
PD136650: EGFR (covalent; biochemical pActivity 6.96); FLT3 (biochemical pActivity 5.42); BLK (biochemical pActivity 6.77)
PD136675: EGFR (covalent; biochemical pActivity 6.97)
PD135043: EGFR (covalent; biochemical pActivity 6.97); ERBB2 (covalent; biochemical pActivity 6.34)
PD136903: EGFR (covalent; biochemical pActivity 6.98)
PD137106: EGFR (covalent; biochemical pActivity 6.98)
PD136758: EGFR (covalent; biochemical pActivity 6.98); ERBB2 (covalent; biochemical pActivity 8.01)
PD137022: EGFR (covalent; biochemical pActivity 6.98; cellular pActivity 5.98)
PD136891: EGFR (covalent; biochemical pActivity 6.99)
